# Subarachnoid Hemorrhage

Organism: Homo sapiens
Source: Harmonizome dataset HuGE Navigator Gene-Phenotype Associations
Set type: phenotype
Association: gene-phenotype associations by automated GWAS curation
Measurement: genetic association by text-mining

Hemorrhage occurring between the arachnoid mater and the pia mater. (Human Phenotype Ontology, HP_0002138)

Genes (190):
NVL MON1B DIP2C PPP1R12B EIF2AK1 ATL1 LARGE2 MMP12 ATP10A EMC8 CAMTA1 CST2 PCSK2 CUL9 LRP5 TAFA4 COL23A1 COLEC11 IRF5 LTBP4 ELN PNLDC1 SDK1 ZNF618 ACSS1
PTPRN2 TAF4 IL1A SLIT2 BIN1 DBH PITRM1 IGF1 APOE ADRA2A MEGF11 CTBP1 COL4A1 IL6 TOLLIP GPR160 F13B TUBB SIX5 EPHX2 PSMA4 JPH3 USP37 SPTBN4 SERPINE1
CXCL12 PRKCQ F5 ADRB1 PECAM1 ACE DNAJC6 TNF ACOT7 SEMA3F ACYP2 OSGIN1 ADRB2 UGGT2 TMEM39A COL13A1 AP3D1 CCDC86 HP CCT2 PIGG F13A1 ITPK1 BDNF CARD14
MEF2D TSPAN9 RABGAP1L OGDHL EDNRB TBL3 EDN1 RGS12 PIGQ COMT WDR37 PLAT ZC3H3 UBE2R2 F10 CELSR1 ARVCF PSMB4 IL1RN VOPP1 GP1BA TRAPPC9 ALOX5 RAB6C MAPKAP1
TFF1 MMP2 SS18L1 CPLX2 ZSWIM2 IL1B ZNF607 GAS7 MCCC2 PLA2G3 SPTBN5 CHUK ADAMTSL5 LLGL2 ITM2C NUP210 NOS3 TBCD MTHFR SLC7A8 VIPR2 EDNRA CLEC16A CPB2 LAMA3
DIDO1 COL1A2 NADSYN1 USP20 COX5B SEPTIN9 ENG PRKG1 SORCS2 SBF1 SUN1 PXDN ZNF79 TRDMT1 GPR135 ITGB3 CBS CDYL2 FOXF1 WNK2 AKAP12 UHRF1 ROR2 COL6A3 FAM13A
PML F7 WNT3 CDH15 TP53 NCOR2 NDST1 PACS2 SERPINA3 MMP1 ERGIC1 PYGB TCF25 ZFP30 HPN RUVBL2 MARCHF10 LZTR1 IVD RYR1 PANX2 ITGA2 LRPAP1 MYO7B TP73
LTBP2 ABCC1 POLR1D MCC MMP3 CDH4 IL21R MMP9 NCEH1 F2 FUT7 ALDH1L1 MYH9 AGTR1 DOCK1
